Gene set: GZMM
Species: Homo sapiens
Database: Harmonizome dataset Pathway Commons Protein-Protein Interactions
Description: granzyme M (lymphocyte met-ase 1). Human natural killer (NK) cells and activated lymphocytes express and store a distinct subset of neutral serine proteases together with proteoglycans and other immune effector molecules in large cytoplasmic granules. These serine proteases are collectively termed granzymes and include 4 distinct gene products: granzyme A, granzyme B, granzyme H, and the protein encoded by this gene, granzyme M. Two transcript variants encoding different isoforms have been found for this gene. [provided by RefSeq, Apr 2012] (NCBI Entrez Gene Database, 3004)
Link: http://www.ncbi.nlm.nih.gov/gene/3004
Set type: interacting protein
Association: protein-protein associations from low-throughput or high-throughput protein-protein interaction data
Measurement: association by data aggregation

Genes (7):
C3 CFB DFFA EZR NPM1 PARP1 TUBA1B
